Gene list: miR-targeted genes in leukocytes - TarBase(Homo sapiens)
Species: Homo sapiens
Database: Harmonizome dataset WikiPathways Pathways 2014
Set type: pathway

Genes (165):
CHORDC1, MIR30C2, TUBA1A, MIR200B, SEC24A, TRAM1, SCYL1, CAP1, PDLIM5, MIR3074, MIR378A, MIR133B, SNAP23, MIR200C, CEBPB, SAC3D1, UNC93B1, ARF4, MIR127, TXNRD1, CTSC, ANPEP, CDK5RAP1, MAPK14, MIR124-2,
MIR30D, DCAF7, MIR200A, MIR133A2, PTPA, MIR29B2, CAPG, RAB5C, HMOX1, SFXN1, MIR29B1, CDIPT, IFRD1, MIR5047, MIR30B, ATP2A2, MIR24-1, RDH10, MIR1-2, SRSF10, CD164, BCL2, MIR30C1, MIR34A, CDCP1,
RHOG, LOC100996668, CDK5RAP3, VPS39, FADS1, BRPF3, RFT1, MIR15B, RAB34, FRG1, MIR124-3, ATP6V0A1, MIR124-1, AP3D1, TUSC2, HMGA1, SLC1A4, ACP2, USP1, PPIF, TMED10, TMED3, ANXA2, GOLGA7, PTRH1,
MAP3K8, ACAA2, ADIPOR2, LMNB2, TXN2, SERPINE2, MIR1-1, PKM, MIR24-2, LAMTOR3, LOC100289097, RTN4, MTHFD2, MIR370, KCNN4, SHOC2, THBS1, ARID4B, SLC7A6, POLR2C, MIR3064, MRC2, LOC730268, PRSS21, MIR16-1,
CSRP1, GYS1, MCL1, SH3BGRL3, SPTLC1, TNFSF9, SLC25A1, TYMS, MIRLET7B, TMEM43, BCL6, MIR133A1, SNX6, CTNNB1, CDK6, PNP, CA12, MIR30A, MIR155, MIR30E, MIR106A, MIR375, ADAR, G6PD, FMNL2,
IGF2R, IDH1, SLC7A11, POM121C, RAB6A, TNFAIP2, WDR11, MIR16-2, ATP6V1F, SNHG4, PRPF40A, WDFY1, HNRNPM, MPDU1, MATR3, ARHGDIA, PPIB, DDX5, TBCA, DNAJB1, YWHAQ, LPL, POLE4, TPM3, CORO1C,
ARCN1, MIR29C, TMEM109, GNA13, ATP6V0E1, GAK, PLXND1, PHC2, NELFCD, ZEB1, C1orf56, ADPGK, MIR1908, GNAI2, ANAPC1
